# 46,XY sex reversal 1

Organism: Homo sapiens
Source: GenCC gene-disease validity submissions

Genes (1):
- SRY (sex determining region Y): strong (x-linked, PanelApp Australia) PMID:9143916 PMID:15863672; definitive (y-linked inheritance, G2P) PMID:1339396 PMID:1483689

Identifier: MONDO:0020712
